Organism: Drosophila melanogaster
Source: FlyEnrichr library GO Biological Process 2018
Set type: genes annotated to a Gene Ontology biological process

Genes (142):
- CG32152 (uncharacterized protein)
- HDAC6 (Histone deacetylase 6)
- CG7745 (uncharacterized protein)
- ph-d (polyhomeotic distal)
- mamo (maternal gene required for meiosis)
- spn-E (spindle E)
- crp (cropped)
- Psf2 (Partner of Sld Five 2)
- CG32121 (uncharacterized protein)
- sd (scalloped)
- net (net)
- CG32006 (uncharacterized protein)
- Spt5 (Spt5)
- ouib (ouija board)
- row (relative of woc)
- sob (sister of odd and bowl)
- CG10147 (uncharacterized protein)
- Su(H) (Suppressor of Hairless)
- CG14710 (uncharacterized protein)
- dve (defective proventriculus)
- Ctr9 (Ctr9)
- ewg (erect wing)
- dysf (dysfusion)
- CG6683 (uncharacterized protein)
- cry (cryptochrome)
- drm (drumstick)
- CG11456 (uncharacterized protein)
- pnt (pointed)
- Art7 (Arginine methyltransferase 7)
- CG6689 (uncharacterized protein)
- trr (trithorax-related)
- Boh1 (Buddy of Hmr 1)
- lbl (ladybird late)
- CG31388 (uncharacterized protein)
- trx (trithorax)
- aly (always early)
- TFAM (mitochondrial transcription factor A)
- rn (rotund)
- Eip78C (Ecdysone-induced protein 78C)
- CG3491 (uncharacterized protein)
- bsf (bicoid stability factor)
- BEAF-32 (Boundary element-associated factor of 32kD)
- unpg (unplugged)
- insv (insensitive)
- CG8924 (uncharacterized protein)
- Nup133 (Nucleoporin 133kD)
- Lpin (Lipin)
- B-H1 (BarH1)
- bsh (brain-specific homeobox)
- Art9 (Arginine methyltransferase 9)
- HDAC4 (Histone deacetylase 4)
- Kr (Kruppel)
- Art3 (Arginine methyltransferase 3)
- foxo (forkhead box, sub-group O)
- sug (sugarbabe)
- HDAC1 (Histone deacetylase 1)
- CG3032 (uncharacterized protein)
- CG11695 (uncharacterized protein)
- Spt3 (Spt3)
- nonA-l (nonA-like)
- Oli (Olig family)
- ssp (sunspot)
- e(y)3 (enhancer of yellow 3)
- Snr1 (Snf5-related 1)
- CG12219 (uncharacterized protein)
- Rbfox1 (RNA-binding Fox protein 1)
- tth (toothrin)
- CG7963 (uncharacterized protein)
- lilli (lilliputian)
- ttk (tramtrack)
- dsx (doublesex)
- lbe (ladybird early)
- kibra (kibra)
- CG9609 (uncharacterized protein)
- Mgtor (Megator)
- ara (araucan)
- Trl (Trithorax-like)
- CG9727 (uncharacterized protein)
- sc (scute)
- slp1 (sloppy paired 1)
- Pc (Polycomb)
- grau (grauzone)
- E2f1 (E2F transcription factor 1)
- BigH1 (Histone H1 variant BigH1)
- ph-p (polyhomeotic proximal)
- C15 (C15)
- Camta (Calmodulin-binding transcription activator)
- usp (ultraspiracle)
- lola (longitudinals lacking)
- pdm2 (POU domain protein 2)
- brm (brahma)
- e(y)2 (enhancer of yellow 2)
- kay (kayak)
- Hr96 (Hormone receptor-like in 96)
- srp (serpent)
- CG4282 (uncharacterized protein)
- CoRest (CoRest)
- Arp8 (Actin-related protein 8)
- Arp5 (Actin-related protein 5)
- Eip74EF (Ecdysone-induced protein 74EF)
- exd (extradenticle)
- Art8 (Arginine methyltransferase 8)
- Nup107 (Nucleoporin 107kD)
- Ets21C (Ets at 21C)
- Art4 (Arginine methyltransferase 4)
- dsf (dissatisfaction)
- SoxN (SoxNeuro)
- nsl1 (non-specific lethal 1)
- CG9948 (uncharacterized protein)
- MBD-like (Methyl-CpG binding domain protein-like)
- Mes2 (Mesoderm-expressed 2)
- B-H2 (BarH2)
- dgrn (degringolade)
- ova (ovaries absent)
- crm (cramped)
- E2f2 (E2F transcription factor 2)
- trh (trachealess)
- pnr (pannier)
- Marcal1 (Marcal1)
- Art6 (Arginine methyltransferase 6)
- Dref (DNA replication-related element factor)
- CG14711 (uncharacterized protein)
- Wbp2 (WW domain binding protein 2)
- crc (cryptocephal)
- tsh (teashirt)
- Met (Methoprene-tolerant)
- CG11696 (uncharacterized protein)
- Bap55 (Brahma associated protein 55kD)
- Alh (Alhambra)
- Kah (Kahuli)
- HHEX (Hematopoietically expressed homeobox)
- Elba2 (Early boundary activity 2)
- Utx (Utx histone demethylase)
- Bro (Brother)
- aop (anterior open)
- CG4374 (uncharacterized protein)
- bigmax (bigmax)
- mute (muscle wasted)
- ush (u-shaped)
- Med (Medea)
- HDAC3 (Histone deacetylase 3)
- Pph13 (PvuII-PstI homology 13)

Gene set: Iswi
